Gene list: MP_ABNORMAL_COCHLEAR_NERVE_COMPOUND_ACTION_POTENTIAL
Species: Mus musculus
Database: MSigDB 2026.2.Mm, Mammalian Phenotype Ontology
Description: anomaly in the combined potentials resulting from activation of the auditory division of the eighth cranial nerve; these potentials represent the summed activity of multiple cochlear afferent fibers discharging synchronously and thus assess the combined functional state of OHCs, IHCs, and their primary afferent innervation
Exact source: MP:0004415

Members (25):
Fgfr1, Mir96, Myo6, Otoa, Thrb, Whrn, Tfap2a, Slc17a8, Nfkb1, Sox2, Tecta, Chrna9, Chd7, Atp2b2, Klhl18, Eps8l2, Espn, Slc26a5, Emx2, Myo7a, Cdh23, Otos, Tectb, Grxcr1, Bsn
